# increased ige level

Organism: Homo sapiens
Source: Harmonizome dataset HPO Gene-Disease Associations
Set type: phenotype
Association: gene-phenotype associations by mapping disease genes to disease phenotypes
Measurement: association by data aggregation

An abnormally increased level of immunoglobulin E in blood. (Human Phenotype Ontology, HP_0003212)

Genes (8):
ADA CDSN KRT1 KRT9 SPINK5 STAT3 TYK2 WAS

Link: http://compbio.charite.de/hpoweb/showterm?id=HP:0003212
